Organism: Xenopus tropicalis
Source: Alliance of Genome Resources disease annotations
Evidence codes: IEA electronic annotation

Associated genes (1):
- mc2r (melanocortin 2 receptor): implicated via orthology, IEA based on MC2R (Hsa)

Disease: glucocorticoid deficiency 1
A familial glucocorticoid deficiency that has material basis in homozygous or compound heterozygous mutation in the gene encoding melanocortin-2 receptor, which is also referred to as adrenocorticotropin receptor, on chromosome 18p11.
Identifier: DOID:0080621
Synonyms: ACTH resistance; adrenal unresponsiveness to ACTH; familial glucocorticoid deficiency 1; FGD1; GCCD1
Parent terms: is a autosomal recessive disease; is a familial glucocorticoid deficiency; is a steroid inherited metabolic disorder; is a Adrenal Insufficiency
